postsynaptic neurotransmitter receptor cycle
Macaca mulatta, Gene Ontology annotations

The process during which neurotransmitter receptors in the postsynaptic specialization membrane are recycled via the endosome. This cycle includes release from anchoring (trapping), diffusion in the synaptic membrane to the postsynaptic endocytic region, endocytosis, transport to the endosome, recycling in the endosome, transport back the synaptic membrane and subsequent trapping in the postsynaptic specialization membrane.

Identifier: GO:0099630
Parent terms: is a establishment of localization in cell; is a neurotransmitter receptor cycle
Aspect: biological process
Evidence codes: IBA biological aspect of ancestor

Genes annotated directly (3):
- CALY (calcyon neuron specific vesicular protein): involved in, IBA
- C6H5orf47 (chromosome 6 C5orf47 homolog): involved in, IBA
- NSG1 (neuronal vesicle trafficking associated 1): involved in, IBA
